Organism: Homo sapiens
Source: miEAA, miRBase Cluster precursor

microRNAs (2):
- hsa-mir-6721
- hsa-mir-6833

microRNA set: chr6 32170030 32179876
